regulation of phosphatidylcholine catabolic process
Rattus norvegicus, Gene Ontology annotations

Any process that modulates the rate, frequency or extent of phosphatidylcholine catabolism. Phosphatidylcholine catabolic processes are the chemical reactions and pathways resulting in the breakdown of phosphatidylcholines, any of a class of glycerophospholipids in which the phosphatidyl group is esterified to the hydroxyl group of choline.

Identifier: GO:0010899
Parent terms: is a regulation of phospholipid catabolic process; is a regulation of phosphatidylcholine metabolic process
Regulates: regulates phosphatidylcholine catabolic process
Child terms with annotated genes: negative regulation of phosphatidylcholine catabolic process (1)
Aspect: biological process
Evidence codes: ISO sequence orthology

Genes annotated directly (2):
- Ldlr (low density lipoprotein receptor): involved in, ISO
- Scarb1 (scavenger receptor class B, member 1): involved in, ISO

Further genes annotated to more specific terms (1):
Apoc1
